telomerase RNA binding
Candida parapsilosis CDC317, Gene Ontology annotations

Binding to the telomerase RNA template.

Identifier: GO:0070034
Parent terms: is a RNA binding
Aspect: molecular function
Evidence codes: IEA electronic annotation

Genes annotated directly (1):
- SMX4 (U4/U6-U5 snRNP complex subunit): enables, IEA
